Cytosolic lysine-ctt transfer rnas (TRNA-C-LYS-CTT)
Drosophila melanogaster, FlyBase gene groups

Identifier: FBgg0000438
Parent terms: subgroup of Cytosolic lysine transfer rnas (TRNA-C-LYS)

Members (13):
- tRNA:Lys-CTT-1-13 (transfer RNA:Lysine-CTT 1-13)
- tRNA:Lys-CTT-1-12 (transfer RNA:Lysine-CTT 1-12)
- tRNA:Lys-CTT-1-10 (transfer RNA:Lysine-CTT 1-10)
- tRNA:Lys-CTT-1-7 (transfer RNA:Lysine-CTT 1-7)
- tRNA:Lys-CTT-1-9 (transfer RNA:Lysine-CTT 1-9)
- tRNA:Lys-CTT-1-5 (transfer RNA:Lysine-CTT 1-5)
- tRNA:Lys-CTT-1-2 (transfer RNA:Lysine-CTT 1-2)
- tRNA:Lys-CTT-1-6 (transfer RNA:Lysine-CTT 1-6)
- tRNA:Lys-CTT-1-8 (transfer RNA:Lysine-CTT 1-8)
- tRNA:Lys-CTT-1-11 (transfer RNA:Lysine-CTT 1-11)
- tRNA:Lys-CTT-1-1 (transfer RNA:Lysine-CTT 1-1)
- tRNA:Lys-CTT-1-4 (transfer RNA:Lysine-CTT 1-4)
- tRNA:Lys-CTT-1-3 (transfer RNA:Lysine-CTT 1-3)
